ARPIN-AP3S2 (Homo sapiens): relations recorded in curated interaction databases

ARPIN-AP3S2 interacts with TRIM25 (BioGRID) [PMID 29117863].